dolichol-linked oligosaccharide biosynthetic process
Candidozyma auris, Gene Ontology annotations

The chemical reactions and pathways resulting in the formation of dolichol-linked oligosaccharide, usually by a stepwise addition of glycosyl chains to endoplasmic reticulum membrane-bound dolichol-P.

Identifier: GO:0006488
Synonyms: dolichol-linked oligosaccharide anabolism; dolichol-linked oligosaccharide biosynthesis; dolichol-linked oligosaccharide formation; dolichol-linked oligosaccharide synthesis; N-linked glycan precursor biosynthesis; N-linked glycan precursor biosynthetic process
Parent terms: is a carbohydrate derivative biosynthetic process; part of protein N-linked glycosylation
Aspect: biological process
Evidence codes: IEA electronic annotation

Genes annotated directly: acts upstream of or within, IEA (8):
B9J08_000373, B9J08_000400, B9J08_000978, B9J08_001793, B9J08_001925, B9J08_002123, B9J08_004221, B9J08_005484
